Disease: branchiootorenal syndrome 2
Species: Drosophila melanogaster
Database: Alliance of Genome Resources disease annotations
Description: A branchiootorenal syndrome that has material basis in heterozygous mutation in the SIX5 gene on chromosome 19q13.32.
Identifier: DOID:0111424
Synonyms: BOR2
Parent terms: is a branchiootorenal syndrome
Evidence codes: IEA electronic annotation

Associated genes (1):
- Six4 (Six4): implicated via orthology, IEA based on SIX5 (Hsa)
